# cuticle pigmentation (GO:0048067)

Organism: Drosophila melanogaster
Source: FlyEnrichr library GO Biological Process GeneRIF Predicted zscore
Set type: genes predicted for the term from their co-expression with genes already linked to it

Genes (60):
sano, wit, ltl, crb, beta-Spec, Ncc69, Egfr, Nrg, fz2, TBPH, wnd, Csas, fng, htl, Lrrk, bowl, rho, bab2, if, Irk2, dlp, kel, vn, Lrt, kon,
vari, rhea, CadN, Inx2, emc, T48, fw, PlexB, EcR, rols, repo, Khc-73, 18w, Cad96Ca, GluRIIA, Tollo, Mhcl, pain, pyd, pk, wrapper, btl, Plp, dally, ed,
sick, Tnks, alpha-Spec, Nrx-IV, AdamTS-A, noc, Wnt4, qsm, mirr, drpr
